# reticulophagy

Organism: Candidozyma auris
Source: Gene Ontology annotations
Aspect: biological process
Evidence codes: IEA electronic annotation

The selective autohagy process in which parts of the endoplasmic reticulum are loaded into autophagosomes, delivered to the vacuole, and degraded in response to changing cellular conditions.

Genes annotated directly (1):
- B9J08_003851: acts upstream of or within, IEA

Identifier: GO:0061709
Synonyms: autophagy of the endoplasmic reticulum; autophagy of the ER; endoplasmic reticulum autophagy; ER autophagy; ER-phagy
Parent terms: is a macroautophagy
